Organism: Homo sapiens
Source: Enrichr library Jensen DISEASES
Set type: genes associated with a disease
Resource: http://diseases.jensenlab.org/

Genes (27):
PRKCG, BEAN1, TMEM240, TRPC3, TDP2, SCYL1, PPP2R2B, ATXN3, NOP56, SNX14, CACNA1G, ELOVL4, ELOVL5, TPP1, KCND3, TBP, EEF2, ATXN7, AFG3L2, TTBK2, CACNA1A, TGM6, ATXN1, KCNC3, ATXN2,
CCDC88C, ITPR1

Set: Autosomal dominant cerebellar ataxia
